Organism: Mus musculus
Source: miEAA, GO Annotations indirect mature

microRNAs (21):
- mmu-miR-182-5p
- mmu-miR-155-5p
- mmu-miR-200a-3p
- mmu-miR-101a-3p
- mmu-miR-150-5p
- mmu-miR-149-5p
- mmu-miR-199a-3p
- mmu-miR-1896
- mmu-miR-709
- mmu-miR-29b-1-5p
- mmu-miR-1195
- mmu-miR-1199-5p
- mmu-miR-145b
- mmu-miR-214-3p
- mmu-miR-342-5p
- mmu-miR-5135
- mmu-miR-200b-3p
- mmu-let-7b-5p
- mmu-miR-17-5p
- mmu-miR-3089-5p
- mmu-miR-216b-5p

microRNA set: response to fluid shear stress (GO:0034405)
